Organism: Mus musculus
Source: miEAA, NPInter mature

microRNAs (2):
mmu-miR-139-3p, mmu-miR-1953

microRNA set: Tbc1d22b
